# multinodular goiter

Organism: Drosophila melanogaster
Source: Alliance of Genome Resources disease annotations
Evidence codes: IEA electronic annotation

A goiter characterized by a multinodular enlargement of the thyroid gland.

Associated genes (1):
- Dcr-1 (Dicer-1): implicated via orthology, IEA based on DICER1 (Hsa)

Identifier: DOID:0050489
Parent terms: is a nodular goiter
